# positive regulation of histone acetylation (GO:0035066)

Organism: Rattus norvegicus
Source: miEAA, GO Annotations indirect mature

microRNAs (2):
- rno-miR-31a-5p
- rno-miR-195-5p
